ZNF891 (zinc finger protein 891)
Homo sapiens, ChEA3 tissue library, urinary

Content: genes co-expressed with the factor in samples of this tissue

Co-expressed genes (300):
ZNF383, AGO3, CHST12, ZNF674, ZNF382, ZBTB25, LRIG2, SLC25A16, SCAND2P, MAPKAPK5, MPV17L, ZNF793, ZNF557, AC156455.2, MTO1, ZNF431, DNAL1, RP11-286N22.8, GABPB2, ZBTB8B, EFCAB11, ZNF713, RAD51D, ZNF829, ZBTB8A,
FBXL20, CTD-2026D20.3, CCDC38, ZNF70, NCBP3, FRRS1L, SMG1P7, CA5A, SLC35E3, BCAS4, TYW5, SLC60A2, YIPF4, ZNF766, TRAPPC2, YWHAQP5, OPRD1, TAF8, ZNF445, SIGLEC10, TLCD2, TVP23C, SBF2, FAM227A, ADGRD2,
TSPAN10, PIGL, FCAR, DZANK1, SAR1B, SPRYD4, AMD1P4, PCBD2, RP11-229P13.2, HINFP, DAPK2, RP11-226E21.4, SSTR2, ZNF765, HEMK1, ATP6V0A2, C5AR2, GFI1B, AACS, RPS6KA5, MDM4, ABCB9, MORN3, A1BG, DRC8,
AP006285.1, AP006285.2, RILPL1, RP11-1016B18.1, EIF3EP2, AP1M1, LRRD1, ZNF7, ST3GAL2, TSLIG3C, PCSK7, CTD-2245F17.3, PRR27, AC105339.1, SCAI, FAM221A, SPATA31C1, RPS6P20, TRIM72, PMCHL1, KLHL33, PAAF1, PLA2G2C, AC111200.2, RP11-44F14.1,
HAMP, AC016712.1, P2RX5-TAX1BP3, LINC02210, RSPH10B2, ARIH1, RPP14, GATAD1, CRX, CCL16, RBM28, KCNK6, TMEM67, SPN, RP5-961K14.2, CFAP97D1, RP11-52B19.10, METTL2B, BTBD18, CA6, NRDE2, STKLD1, BMS1P1, ASB18, ZNF774,
C9orf85, RSPH3, TCEANC, PRAM1, IZUMO1, TRIM73, INPP5B, ZNF483, ISLR2, ZNF789, IDO2, USP8, TOR1AIP2, CSF2RA, AL360294.1, STMND1, NKAP, MTPAP, GTF2IRD2, C15orf40, DUSP28, SLC36A3, TRMT10B, IZUMO2, DFFB,
PSPN, GMEB1, IL40, MTND2P12, LAT2, CABP4, AC010287.1, VPS53, PDILT, AP4S1, TCEANC2, DNAAF1, TRPC5, CASP16P, TMEM68, NOL9, RP11-648O15.1, AP5S1, DNAJC5B, RP11-333E13.4, GRM6, ORAI2, METTL6, ING5, AC005176.2,
CYB561A3, HERC4, RP5-859M6.1, ZNF8, WDR31, BEND2, UBE2Q2P2, ZNF345, IRGQ, SPP2, VTI1A, ESCO1, THAP6, RP11-77H9.1, LRRC36, WDR73, EXOSC6, EPB41L4A, ARHGAP42P5, SUZ12P1, RP11-270M14.1, GPN2, CEP43, RP11-820K3.3, C3orf62,
FBXO48, ZNF273, ZNF675, NT5DC3, ANKLE2, MED28, GTF2IP11, SAG, ETF1P2, HMGB1P8, XPNPEP3, OPA3, AC009967.3, GATD1, ZNF556, RP4-701O16.5, RP11-586D19.1, ZNF397, SLC19A4P, TNFRSF9, METTL21A, DAND5, MTND1P10, VENTXP4, DNAAF6,
C17orf75, GOSR1, IL12RB1, SMAD2, ARHGAP42P4, ORC4, CTD-2521M24.4, TM2D1, FUT2BP, RP11-483G21.3, USHBP1, SH2D3A, MTND4P30, SPATA21, MYCBPAP, MPLKIP, PNLIPRP1, CTRC, AC110926.4, HIF1AN, TMEM192, NLRP12, NPAP1P3, PTGES3L, C2orf92,
KAT7, MRLN, ZNF599, POLR2J3, FAM153CP, ZNF549, C2orf81, FCRL2, STRC, ZNF26, TSLIG1, FAM177A1, ZNF568, DRAXIN, RASGRP3, PBOV1, NANOG, ARL11, COX6B2, LETM2, TAS2R4, MED17, ZDHHC24, RP11-34P1.1, RPL21P135,
PRXL2C, ART3, AKR1D1, ZNF506, RP11-551L14.4, ZNF90P3, UBE2L5, GUSBP2, GPR82, TMEM239, TBC1D27P, SCIMP, DNAJC24, LRCH3, C1orf167, CLVS1, RP11-444E17.6, PEX26, FER1L5, SPIRE2, BRDT, GCNA, RP11-1348G14.1, GPR12, GEMIN6
